# positive regulation of gliogenesis

Organism: Bos taurus
Source: Gene Ontology annotations
Aspect: biological process
Evidence codes: IEA electronic annotation

Any process that activates or increases the frequency, rate or extent of gliogenesis, the formation of mature glia.

Genes annotated directly (2):
- SOX10 (SRY-box transcription factor 10): involved in, IEA
- SOX8 (SRY-box transcription factor 8): involved in, IEA

Further genes annotated to more specific terms (16):
- PRKCI (protein kinase C iota)
- ZNF488 (zinc finger protein 488)
- PLAG1 (PLAG1 zinc finger)
- PTN (pleiotrophin)
- EGR2 (early growth response 2)
- TENM4 (teneurin transmembrane protein 4)
- LRP2 (LDL receptor related protein 2)
- HES1 (hes family bHLH transcription factor 1)
- NOTCH1 (notch receptor 1)
- TGFB1 (transforming growth factor beta 1)
- SERPINE2 (serpin family E member 2)
- ZNF365 (zinc finger protein 365)
- IL1B (interleukin 1 beta)
- PRKCH (protein kinase C eta)
- IL6 (interleukin 6)
- IL34 (interleukin 34)

Identifier: GO:0014015
Synonyms: up regulation of gliogenesis; up-regulation of gliogenesis; upregulation of gliogenesis
Parent terms: is a regulation of gliogenesis; is a positive regulation of neurogenesis
Regulates: positively regulates gliogenesis
Child terms with annotated genes: positive regulation of glial cell differentiation (10); positive regulation of glial cell proliferation (5); positive regulation of oligodendrocyte progenitor proliferation (1)
